Organism: Homo sapiens
Source: ChEA3 tissue library, prostate
Content: genes co-expressed with the factor in samples of this tissue

Co-expressed genes (300):
ATXN3, AKR1B15, ZNF562, ERVW-1, CARINH, SHPRH, CCDC125, RP11-9J18.1, ACOT11, CYB5R4, ANKLE1, B4GALNT2, AC009060.1, NPIPB4, REL, LINC02898, DYNAP, AC073333.1, REV3L, FGF13, NOTCH2NLA, SMG1P7, AL023806.1, RP11-437B10.1, ZNF493,
ZNF470, AMN1, KLRD1, OLA1P3, CFLAR, HLA-L, LHFPL5, C4BPB, ZNF587B, RORA, MPV17L, TVP23C, STK33, MBD5, SMAD2, WTIP, ABCA9, KYNU, TPH2, ALG11, C12orf76, LRP2BP, PDE6A, APOL4, MYORG,
ZNF814, SPATA31G1, ZNF891, GADL1, AC079753.4, ZNF519, HLA-DQA1, ACSM2A, SLC14A2, AGO3, CLN5, STAG3, PPP2R2B, LRRTM2, CFAP70, RP11-308D16.2, POU5F2, DIP2C-AS1, ZNF586, CAPS2, FAM241A, AC008072.1, ZSCAN30, SMG1, NPAP1,
TEX9, SLC27A5, RP11-455G16.1, ALPK1, AL136097.1, UNC80, PLEKHA5, BAZ2B, HELB, NOPCHAP1, CNKSR3, N4BP2L2, TET2, ACSM2B, RP11-226E21.4, RP11-124L9.2, ARL10, SPATA6L, NEDD4, MDM4, ZNF277, HOOK3, HSPD1P11, TMEM212, INTS6,
PRSS48, TIGD1, RP11-10O17.1, CATSPER2, CDKL5, PAPPA, GOLGA2P5, AC092881.1, FAM47E, SLFN12L, HTRA4, ZNF280D, RP11-347C12.1, RGPD6, ARID1B, SPDYA, ZNF670-ZNF695, CLEC2D, ZNF233, TIAM2, ZNF26, CECR7, CCDC122, ZNF345, RBM47,
ZNF200, INO80D, AC109486.1, ODF2L, AP000347.2, GALR1, COA1, ARL17B, TAB3, PLA2R1, ZNF445, ZNF37A, MLYCD, DDHD1, GK5, KLF8, FSIP2, SHC4, MTRFR, INO80C, MAGI2, KCNE4, ZNF37BP, CACNB4, TAC4,
TAS2R30, CSPG4P12, ZNF333, ANKRD36, LRRC37A3, NXNL2, ASPA, RPAP2, ATP9B, FBXL2, KATNAL2, KIAA0825, CRYBB2P1, DPY19L2P2, ZFP14, ZNF33A, BBIP1, ZNF793, KCNJ5, AL596220.1, NME9, PFN1P2, ARIH1, CACNB2, PARP11,
NKTR, DET1, GTF2IRD2, PBX1, RP11-1023L17.1, TTC7B, FRK, MTO1, AC017081.1, AC017081.3, CCDC148, WDPCP, KRABD5, MED28, RASGEF1B, ADAM32, ZNF667, GSG1, SPDYE15, RGPD5, ZBTB20, SPDYE10, PTCHD1, NIBAN3, ZNF506,
TCAF2, RP11-15J10.8, CHP2, ZNF875, ABCA6, WHAMMP2, INTU, PCDHA4, FAM133B, SECISBP2, TSHZ2, MFSD1P1, IGFL4, TMC2, MPDZ, CA5B, POLR2J3, FAM221A, RP11-646I6.3, LRRN3, CYB5R5, CCDC30, SAR1B, SYTL4, TSSC2,
KIR3DX1, CC2D2A, MAPK10, CEP43, CCDC32, AC010240.2, GLIPR1L2, EFHC1, ATXN2, PARD3B, MACROD2, AAK1, CTC-281F24.3, KANSL1L, BEST1, PCSK7, ITK, TESPA1, UBN2, BEST3, SLC35E3, ZC3H11D, RP11-307A17.2, ZNF431, ZNF483,
LRCH3, RABGAP1L, HTN3, CTD-2554C21.2, LPP, GYG2P1, PARP15, DMD, PARP8, PHC3, POC1B, XAF1, EPB41L4A, ADH4, ANKRD44, EPC1, HYKK, SBF2, ATXN7, ZNF621, RP11-274B21.1, SSTR2, KLHL6, ATXN1, WHAMMP3,
ZNF224, MIPOL1, AC024560.3, LRRK1, RP11-153M7.3, TMEM45A, POLR2J2, PXYLP1, RUFY3, PRDM7, EXOSC6, AF111168.1, ARHGAP15, ABCA5, RP11-1264N5.1, ABI2, CRLF3, SLC22A5, ZMAT1, MPPED2, RBMS3, FBXL20, CFAP44, KCNV1, UTS2B

Transcription factor: ZNF571 (zinc finger protein 571)
